GO term: chondroitin sulfate proteoglycan metabolic process
Species: Mus musculus
Database: Gene Ontology annotations
Description: The chemical reactions and pathways involving chondroitin sulfate proteoglycans, which consist of a core protein linked to a chondroitin sulfate glycosaminoglycan. The chondroitin sulfate chain is composed of the repeating disaccharide unit beta-(1,4)-D-glucuronic acid-beta-(1,3)-N-acetyl-D-galactosamine, the latter of which can be O-sulfated.
Identifier: GO:0050654
Synonyms: chondroitin sulfate proteoglycan metabolism; chondroitin sulphate proteoglycan metabolic process; chondroitin sulphate proteoglycan metabolism
Parent terms: is a proteoglycan metabolic process
Child terms with annotated genes: chondroitin sulfate proteoglycan catabolic process (6); chondroitin sulfate proteoglycan biosynthetic process (24)
Aspect: biological process
Evidence codes: IBA biological aspect of ancestor; IMP mutant phenotype

Genes annotated directly (6):
- Bpnt2 (3'(2'), 5'-bisphosphate nucleotidase 2): acts upstream of or within, IMP PMID:18539921; IMP PMID:18695242
- Ext1 (exostosin glycosyltransferase 1): acts upstream of or within, IMP PMID:32201365
- Chst11 (carbohydrate sulfotransferase 11): acts upstream of or within, IMP (occurs in cartilage) PMID:16079159
- Csgalnact1 (chondroitin sulfate N-acetylgalactosaminyltransferase 1): acts upstream of or within, IMP PMID:20812917; IMP (occurs in cartilage) PMID:21148564
- Dse (dermatan sulfate epimerase): involved in, IBA
- Dsel (dermatan sulfate epimerase-like): acts upstream of or within, IMP (occurs in brain) PMID:22496542; IMP (occurs in metanephros) PMID:22496542 | involved in, IBA

Further genes annotated to more specific terms (28):
- Hyal4 (hyaluronoglucosaminidase 4)
- Arsb (arylsulfatase B)
- B3gat3 (beta-1,3-glucuronyltransferase 3)
- Gusb (glucuronidase, beta)
- Slc35d1 (solute carrier family 35 (UDP-glucuronic acid/UDP-N-acetylgalactosamine dual transporter), member D1)
- Xylt2 (xylosyltransferase II)
- Chsy3 (chondroitin sulfate synthase 3)
- Hyal1 (hyaluronoglucosaminidase 1)
- Chst7 (carbohydrate sulfotransferase 7)
- Cytl1 (cytokine-like 1)
- B3gat1 (beta-1,3-glucuronyltransferase 1)
- Xylt1 (xylosyltransferase 1)
- Chst3 (carbohydrate sulfotransferase 3)
- Pxylp1 (2-phosphoxylose phosphatase 1)
- Chpf2 (chondroitin polymerizing factor 2)
- Galns (galactosamine (N-acetyl)-6-sulfatase)
- Chsy1 (chondroitin sulfate synthase 1)
- B3gat2 (beta-1,3-glucuronyltransferase 2)
- B3galt6 (UDP-Gal:betaGal beta 1,3-galactosyltransferase, polypeptide 6)
- Galnt3 (polypeptide N-acetylgalactosaminyltransferase 3)
- Chst13 (carbohydrate sulfotransferase 13)
- Chst12 (carbohydrate sulfotransferase 12)
- Chpf (chondroitin polymerizing factor)
- Slc35b2 (solute carrier family 35, member B2)
- Csgalnact2 (chondroitin sulfate N-acetylgalactosaminyltransferase 2)
- Hexb (hexosaminidase B)
- Igf1 (insulin-like growth factor 1)
- Ugdh (UDP-glucose dehydrogenase)
